RAD21
Homo sapiens, Harmonizome dataset ChEA Transcription Factor Targets

RAD21 homolog (S. pombe). The protein encoded by this gene is highly similar to the gene product of Schizosaccharomyces pombe rad21, a gene involved in the repair of DNA double-strand breaks, as well as in chromatid cohesion during mitosis. This protein is a nuclear phospho-protein, which becomes hyperphosphorylated in cell cycle M phase. The highly regulated association of this protein with mitotic chromatin specifically at the centromere region suggests its role in sister chromatid cohesion in mitotic cells. [provided by RefSeq, Jul 2008] (NCBI Entrez Gene Database, 5885)

Link: http://www.ncbi.nlm.nih.gov/gene/5885
Set type: transcription factor
Association: target gene-transcription factor associations from low-throughput or high-throughput transcription factor functional studies
Measurement: association by data aggregation

Genes (1858):
CACNA1I, HGFAC, CXCL3, GULOP, CFB, YAE1, IMMP1L, PCDH8, MEI1, PDGFC, ZP3, FRMD8, PDGFRL, NXNL1, PML, HSPB9, EPB41L5, C12orf56, NPDC1, STXBP5, CSMD1, ZBTB49, YARS2, SNCG, C1orf50,
HMG20A, OPA1, BTBD16, CITED2, MYCL, METTL14, DENR, CIRBP, CWF19L2, ANKRD63, M6PR, ALPK3, LIX1, ASB16, SERF1A, ADH7, ZC2HC1C, LRTOMT, TAF5L, EHD2, HACL1, RPS6KA4, ZDHHC19, ZNF219, ZMYND8,
MRGPRG, PALS2, GPKOW, CHD9, CBR3, ERF, MS4A10, ABTB1, SEMA3F, SLC26A7, TFF2, SUGCT, SPATA17, CHD5, SLC4A9, NAA35, TDRD9, IGSF3, CENPM, TMEM131L, MMP28, POLE4, XDH, NOS3, CCDC80,
PRKAA2, HIPK2, IGFBP3, CXCL2, LRP12, TDRD6, PZP, DENND5A, MIR187, MTSS1, NHEJ1, CFAP77, SRD5A2, MAPK9, PPY, NXN, MLF2, SOX13, STRIP1, SDHB, HEXD, TRAPPC5, AKIP1, JCHAIN, GOLT1A,
FXR2, GJC3, JRK, SGSH, SLC9A8, CATSPER2, GUCY2GP, OVCH2, SLC45A4, CDC16, TMEM198, KIF24, KCNQ2, GAL3ST3, RNF144A, PCDHA4, SWSAP1, ITGA2, GFOD1, CELSR2, CKB, DHH, CAT, SLC9A4, CMKLR2,
SSH3, UBE2G2, ZNF423, GJA1, ARSA, SH3BP2, ZBTB40, TRAPPC3L, FAM20B, DGUOK, ATP8B1, COX5A, AAAS, FICD, IGFBP1, PPP1R36, DNAJC25, GAS6, AADAT, RBPJ, R3HCC1, IRAK2, TRAPPC3, SLITRK3, GPAT2,
IER3IP1, DCAF11, HSPB8, NCOA3, OPN4, WDR83, GATB, ARL14EP, CLU, TMPRSS15, MCU, ECSCR, PNLIPRP2, TOX, NFATC4, PRKCD, OTULINL, MFSD2A, CTCFL, SMYD3, MIR449C, SH3RF3, GOLGA7, COX6A2, TTC9B,
ACSS2, TMPRSS11A, GRPEL1, SLC47A1, AP1M1, WDR4, DESI1, GIPC2, RNASEH2A, KCNJ2, BMP6, UBLCP1, PIK3R2, DCLK2, SYNPO2L, MIR194-2, SORT1, CLIP2, NT5C3B, MARS2, MYC, ATP6AP1L, QRICH2, KIFC3, TTC24,
SCRN2, NOS2, SETD7, WNT5A, PCMTD1, CUX1, DERA, RIOX2, RFC3, PCDHB13, LRCOL1, THPO, GJB3, FAM110B, RIMBP3, CREBL2, HSD17B12, OR2B11, CD24, GLO1, SLFN12, RASGEF1C, TLL2, ACP1, COL14A1,
GIT1, ZNF787, NCAPG, PITX3, TIPE1, IL9, CYB5R2, PPP6R3, FABP12, CEBPD, DAGLA, RPAP1, ZNF652, C11orf52, DTX1, SEMA3B, CCIN, COL1A1, DMAP1, NAPEPLD, CIAO3, ITGB3BP, LOC102723545, GLTP, HOXB8,
C8orf76, CSAD, NFATC2, AXIN2, CENPB, COPG1, CAMTA2, CCL7, TAAR9, MRO, FAM185A, COL23A1, FAM184B, UBE2V1, SPI1, PLK2, CNTNAP4, LIN28B, C2CD4D, SCGB1A1, THBS3, AKAP1, SLC25A45, AHI1, PPDPF,
PGA5, PDE4C, SAA3P, ZDHHC1, ATP9B, DNALI1, EIF4E2, NOP14, DNASE1L3, HOXB5, ALOX12P2, MEGF10, SV2B, CAPN11, RNF150, JUN, TAF4, PTPRO, SLCO5A1, SLC13A2, LIMA1, RREB1, MIGA2, SOX12, PENK,
ADAM18, RNF141, ALK, COL1A2, PUS7L, TMIGD1, SLC16A11, TRPV4, GRID1, TTC5, MPP3, THNSL2, LATS2, PCDHB5, WDFY4, GASK1B, CREB3L1, POLR3H, SCFD2, IFT38, GPR149, UTP11, CD5, SAV1, LRRC4C,
NEK8, BCDIN3D, CALU, PTPN7, PHGDH, BCL6, AOC2, PCDHB10, TVP23A, CEP70, MATCAP1, MEN1, BLK, FEN1, COX17, TMEM87B, TTYH3, LGTN, DCTPP1, SLC35D2, TSPAN15, SLC30A7, SEMA3G, ACHE, ARMC12,
FAIM2, C9orf72, SLC43A2, TUBA3E, GPR162, UGT2B10, C1RL, BBIP1, ATG101, NPY1R, NECAP2, ZNF691, TROAP, TAAR2, HS6ST1, PDE11A, PPP5C, VEGFC, GIMAP8, FOXC2, LHFPL7, NFKBIE, ADK, TAFA3, RABIF,
LRIT1, TEX44, USP7, ADAMTSL5, GSTA4, TMEM230, CAPN8, ENPP5, GPR55, TMPRSS9, MEST, NUAK2, NOP9, MCM5, PTGER3, VPS18, CSGALNACT1, MAGEL2, TMEM44, ADAM9, KLF10, GAD1, TEKTL1, PSMD3, FFAR1,
TPCN2, H2AC12, PEX11B, IGFBP7, TIMCC, SHISAL1, LPIN1, DACT1, IL13, GOLGB1, EXOSC2, MIR129-2, FLNB, TM4SF5, ERG28, STXBP5L, CCT4, NIFK, TBC1D9B, CRACR2A, PPIL1, COLEC10, MIDN, NOB1, AFMID,
SGSM2, RBM5, FMOD, NME8, HIPK3, YIPF7, KCNIP3, IFITM2, CHTF8, PDZK1IP1, CAGE1, RLBP1, SCN2B, CIRSR, TRIP10, TOPBP1, GPX8, GAS2L2, MRPS14, PTGER4, SEC31B, FEV, CPE, NDRG2, ZER1,
LIMK2, VWA7, NPC2, TRIL, LSM11, CHMP6, DCUN1D2, TEKT4, C2CD4B, CLPSL2, SLC36A2, SERPINF1, CLSPN, AMZ2, LOXHD1, C1QA, YBX2, SORCS3, STK32A, EPHB2, CPED1, FAM43A, DDX56, NRSN2, TTLL6,
ANKRD35, DUSP23, TFAP2C, IGFBP2, SEMA5B, SEC14L1, UPK1A, MTUS1, S100A14, TANC2, H1-9P, SREBF1, GRN, ZNF667, GEMIN8, NUDT2, FNDC8, FSTL4, GGNBP1, GPR4, HSD11B2, LGMN, THBS4, ARHGAP19, TUBA1B,
GGT6, GGTA1P, STXBP6, SLC7A1, MED29, MRTFA, DNAJC27, YWHAH, CDK3, FAM219A, PDE5A, SMARCB1, UPK2, RMC1, EIF4G3, RGMB, SPINK4, UNC5B, GFOD2, DSEL, CGREF1, IL6ST, DRC10, SLC25A37, KCTD11,
AQP5, LAG3, TMEM220, CENPO, TSACC, OPTC, URAD, AIF1, ANKRD1, THAP3, AK1, SLC23A3, EIF2AK1, COQ5, TESK2, RAE1, VSX1, GLRA1, PSEN2, BAALC, ZNF703, FAM171A2, HINT1, GAS1, HTATIP2,
PFN2, MIR760, PDLIM1, SMARCE1, TTC19, PLIN2, H2BC11, CCDC51, METTL4, ASTL, PDCD6, UMPS, CBLC, NUP42, POU2AF2, B4GALNT3, WNT5B, LGALS9, LHFPL2, FMNL1, ST6GAL1, PPP1R1A, ELN, PIGY, BCL9L,
RAB27A, EIF3F, ALDH2, GPR19, LARP6, TUBB, NACC2, AKNA, PRRT4, CPNE4, BCR, USP29, ACOD1, GFRA2, CNN2, PLA2R1, LMNA, HADH, MAN2A1, PTP4A3, AGGF1, CDC42BPG, TM4SF20, CISH, HSD3B7,
TCF20, MRGBP, RTL9, CFAP276, CCDC60, RTL5, MC3R, VAMP1, ZFYVE27, NDUFA6, CNTFR, NRBF2, DAPK2, NHLRC3, RAB25, CRYGS, REEP4, RGS16, CACNG3, RAB7A, BTBD18, EFHD2, DCAF8, VASH2, SPR,
LURAP1, ZBTB4, TMCC2, RNPEP, SKAP2, RANBP3, CNTNAP1, CFAP126, CCN2, GPHA2, PINK1, CD7, CCND1, CAND2, REG4, TLCD1, CAPN9, RHBDL3, COPB1, PLCL1, NDUFA7, MYO1E, FBP1, MRPL4, DDX20,
CCDC85C, EMX2, PREX1, FAM50B, EVPL, CLCA4, RMP64, FLYWCH2, YKT6, CEBPE, SPDYA, GNAS-AS1, TMEM217, UROD, C11orf86, MIRLET7B, TRPC1, PNCK, UQCC1, AP1B1, MIR129-1, TEDDM1, B3GNT8, SCGB1C1, TIMM22,
ISCU, RNF220, DHX58, NEMP1, EVA1C, THTPA, CXCL12, CASTOR1, PTPN21, SLC2A1, H3-3B, SLC6A6, ANLN, PIGC, CYGB, CFAP44, S100A7A, MRM1, EPHX1, RPP14, FAM174C, CSTL1, ANXA6, GPC1, LGALS8,
NPR2, CEACAM16, HTR1B, CAVIN3, CHMP1A, CIMIP2B, NPM1, EIF4E3, SNRNP27, BIRC7, ADAMTS9, LRRC3B, NPBWR1, NFKB1, GYPA, CSTPP1, DNAI7, ACADS, CNTNAP2, CHLSN, POU5F1, SPINK1, AFAP1, ARMCX6, TMED4,
TYW2, DENND5B, SERPINA9, PADI4, TRPV2, SSH2, RAD1, POLR1E, PHYHD1, UBE2L6, PIGQ, CDH23, TCP11X2, PROC, PGCKA1, GADD45A, NTN5, CYP21A2, ANKUB1, DPYSL3, PPP1R8, WDFY3, CHST1, CLCA3P, PIRT,
IGSF8, ARRDC3, PLAAT5, TEX55, TMCO1, DOCK6, SHBG, HOXA13, RIPK3, NAGLU, MARVELD1, ARPC5, NOP10, NAT9, ARMC7, PADI2, GNA14, LTBP4, HPN, PICK1, WDTC1, FAT4, GALP, GPR107, ZNF3,
CSDC2, TRIM34, COX7A1, DBR1, DSN1, MSANTD1, MAPKBP1, ZPBP2, TMEM72, AQP8, ATG12, IDE, DUOXA1, IRF5, AHDC1, ASS1, NFIX, CSHL1, HOXD3, SLC28A3, BLOC1S4, IL6, NPTN, STK31, SSUH2,
LPIN3, ITGA3, KIF5A, STUM, SHLD2, ADGRA3, RRS1, HLA-DMA, SRRD, GTF2IRD2, C1QB, SIT1, CDK5RAP3, FERMT1, TAFA2, RARB, NRP1, ARF5, RUNDC3B, POMC, IFRD1, RGMA, FAM220A, AZIN1, FCRL6,
TRMT10A, TMEM114, MIR326, ZNF496, CELSR1, CHRNB4, EFNB1, AKR1C3, PPP1R1B, PHLPP1, TESK1, OR51D1, STK11, P2RX1, PKNOX2, PFAS, C2CD4A, ASRGL1, TMC8, CCDC126, UHMK1, PPT2, DAND5, MYO1F, KCTD16,
RAP1A, TMIE, KIFC2, FAM209B, PCDHB15, EPOP, DNAJB8, ID2, USP31, FXN, INS, THBS1, CPXM1, EPB41L4B, COG1, NAT10, TAGLN3, ZNF471, GOLIM4, SLC6A20, ADM, LETM1, CSF3, PLA2G2F, WHRN,
KRTAP5-2, KIF27, BMPR1B, CDKL2, NOL6, ASIC1, CD82, FBXO28, ISG20, FXYD4, ANKRD10, GDNF, SNRNP200, TXN2, SAMHD1, KRT72, SUSD2, KDM6B, IDNK, NAGPA, PTH2R, RASSF5, FBXW4, ATP7B, SNX31,
SNTA1, NEDD4L, SLC36A1, PXYLP1, CLEC1B, ARHGAP29, ZNF653, RAB3A, IRX3, TRUB1, PAXIP1, TOP1MT, MTHFSD, MRPL10, GGT5, GOT1, RECQL, RASD1, ZSCAN10, OLFM1, DPYS, OSBPL3, BRF2, CERS2, CCAR2,
PPA2, GNB1L, DPM2, TRMT61B, ERI1, EOGT, NDUFS2, DNAJC12, HIPK1, APOL2, GNG10, PCDHGB5, SEC14L5, CDH7, ADIPOQ, CBX8, ZMYM6, AP1G2, VCPKMT, PRSS33, RPP30, NMS, RAC3, SHB, HTR1A,
EPN2, PLRG1, GP1BB, DACT3, SNX27, OSCAR, ADRA2B, GALNT15, PCDHGA4, POLG2, ACTR5, FYB2, CCDC110, RAPSN, MIR130A, PARK7, RAB17, MED14, RNF125, SH3TC1, NPHP3, PCDHGA11, MLLT1, GPR160, CYP17A1,
GBP3, TBC1D2B, NIPA1, EVC, LOC100129924, PITPNM3, DIS3L2, PAX2, DBN1, FAM20A, FBXL20, PAFAH2, LRP6, WSB2, INTS14, ERMAP, CIC, KIF21A, TLCD3B, KRTCAP2, SAMD4A, SCN2A, UPK3BL1, STAT6, CCL17,
KCND2, MAPK6, PYROXD1, ZNF689, APOA1, MYL12B, MST1R, LYNX1, ANKFN1, CPN2, PRDM1, FAM3D, CEP126, POLR3K, TBL1X, TMEM184A, ABCC3, LMO1, SORBS3, TMEM247, RNASEH2B, GSTT2, ATP6V1G2, KAT2A, PDCD10,
AGBL3, CMTM3, IGFBP5, PCDHB18P, CFAP157, ARID3A, B3GNT6, SLC26A10P, DENND2B, DHRS7, KCNH1, TLN1, POLQ, GPR137, CD248, PPP1R12C, RASD2, MTNR1A, ARF6, DHRS3, SPATA31G1, RBM45, FDXR, BMP1, FAM161A,
BDH2, RXFP2, TBC1D24, DDX25, FRRS1L, ENTPD6, PIWIL1, CTRL, C18ORF21, PROK1, POU2F2, CHD2, EDARADD, EXTL1, FOSL2, FBXO43, RELT, ATP12A, MED23, ACBD4, PAFAH1B3, ACP7, MRPL15, NRBP2, ETNK1,
C9orf50, TH, DNAAF3, METTL2A, GABRR3, PCDHB12, PCDHB11, SLC35G2, ARHGAP27, VAV1, PYCR2, UNC45B, ITGBL1, BCL11A, SPINT3, IFI30, SH3BGRL3, PHLDA2, DYNLT5, CWF19L1, TMEM270, YEATS4, RAB11FIP4, FJX1, ABCG4,
SNAPC5, RXFP3, KRR1, P3H4, GABRP, NFIC, DHX8, GNAT1, RFNG, TACC1, RAMP2, PLP1, CISD2, TPSB2, PLEKHB1, CLMB, TRARG1, DCAF1, CRYBG1, NEK10, ALDH1A2, SLC45A1, TNRC18, KSR1, SPIB,
FBXO48, SLC37A2, SEC24C, SNORA41, SULT1D1P, PCDHB2, LRRC2, MIR146B, RND2, ARHGEF25, GPR61, KRT14, DBT, NOSTRIN, PCDHA9, KCNN2, SMAD1, CD300LB, SCNN1G, TSLIG3A, BICDL2, MYOG, SPHK1, DKK4, MANSC1,
ERCC4, GLI1, NCOR2, DDC, TXNDC9, MERTK, TRMT13, H6PD, SLBP, PIPOX, FOSB, SLC35E3, TMEM101, WIF1, TNFSF4, PHLDA1, ADRA1D, MFSD6L, RHOU, QPRT, TRAPPC8, GLIPR2, PSMB4, TMED2, HRG,
EIF1AX, RHOF, CCDC73, IL20RA, RNASEL, HPSE, PLCD1, CLCNKB, FOXA1, RAB12, DENND1A, TMEM130, FOXN1, SLC6A17, VMO1, TMEM14A, ANKS6, CHST2, ASB15, MAFB, INKA1, DDX47, LDLRAD4, COL13A1, FIBCD1,
NHLRC1, SETD1A, OSR2, TP53, TULP3, FGF19, DTD2, PCDHGB3, COX6A1, ROBO4, GDF6, TAF15, ARHGEF37, BCAT1, TIMM10, ZBTB46, RAD17, REEP5, SEMA7A, DEPP1, KIRREL3, COL3A1, RPTOR, TARS1, TNFRSF1B,
FBXW8, CMTM5, CCDC175, CALM1, FGF17, SIAE, ADAMTS14, NUDT4, NCAM2, ADAM33, WWOX, KRTAP3-3, PDPR, FURIN, CTDSP1, UGCG, WFIKKN2, FABP5, CCDC77, COL6A5, EFNA3, TM9SF4, TFF3, NWD1, LOC102723903,
KRT85, PTPRVP, MAP3K1, SDC3, PRND, F2RL3, KCNK9, ATP5MJ, RCN3, PPIA, CLDN11, P2RX6, NDUFAF6, TMEM107, TNFRSF13C, PMPCB, TMEM203, CRB2, PPP1R2, SELENOM, CCDC187, ASAP3, QRFPR, CAVIN1, ARGLU1,
GOSR2, TMEM201, FBXW10, HMX3, MIR499A, AXL, TNFRSF21, ZBTB44, SNAI2, DENND2A, SNRPB, ADAMTS17, CCP110, DSE, DOCK2, RDH13, MON1B, TSEN54, CYP2U1, RLN3, ZNF189, IFIT2, EBF4, SOX9, IMPDH1,
SFRP2, TFAP4, PIMREG, PALLD, MS4A15, PPM1J, CATSPERG, FKRP, SYNPO, HERPUD2, SHISA4, KPNA7, ZNF420, PITX2, UBR7, ELMOD3, CARD11, MIR141, C19orf12, SPAG11A, MIR7-2, KLHDC10, MEG3, MAP2K3, FASTKD5,
PBLD, WDR38, GPR84, MASP1, CYB5R3, PCDHB16, SCD5, FGL1, CDH10, BNIP2, JRKL, PCP4, TYW3, MTHFD1L, CTNNB1, INSRR, TEDC1, NOG, NEK2, MFSD2B, CTNNBIP1, B3GNT2, C9orf152, FLVCR2, STIP1,
BHMT, MZF1, MGST3, RTN4RL1, NHERF1, BOLA2, CDK18, ESRP1, HAPLN1, TEAD4, BCAS2, GSE1, ADAM12, RNF215, ZFYVE16, PPP6R2, ASAP2, CCDC42, ASF1B, PFKL, SEMA4F, PMEPA1, HLA-A, LGALS12, NPHS1,
SH3PXD2A, S100A6, ARVCF, SLC38A7, BHLHE23, SULT1C2, CHST10, LTB4R2, RPS15A, AP4E1, MIR26B, IL17B, SLC26A8, OR2AG2, DHDH, CDH12, LSM4, APOC2, C3orf18, POLI, ST3GAL1, CNOT7, ATP11B, NPAS4, CXCL17,
TAMALIN, TRAF4, ZBTB39, SERPINA11, PLAGL1, BORCS5, VSTM2B, PEDS1, INMT, G6PD, DLEC1, TSPYL1, SLC46A3, SUFU, FCGR1A, MPP2, ARHGEF18, CYP19A1, SGMS2, ASGR1, SOD2, OR2V2, PRELP, CLEC4G, CNTN3,
ALKBH4, COXFA4L2, AP1S2, HPCA, GADD45B, AHNAK, CRTC3, LGI4, IFT25, S1PR1, LGR6, MCM3, TLN2, GARIN1A, FA2H, GNPTAB, SERPINF2, OR6C76, NES, MUSTN1, EMP2, ADRB3, L1TD1, ACTA2, ABCA5,
CD300LG, BHLHE40, CAMSAP1, MCIDAS, SLC34A3, CIPC, AMOTL2, RGR, EFCAB5, IGLON5, TNFSF12-TNFSF13, UBTF, WDR48, ASB10, FBLIM1, CILK1, PCDH17, RSPH1, RAD54L2, MIR497, RRP9, HHLA1, CNNM2, VPREB3, ALKBH7,
APOB, ADAM7, KLHL42, CLDN15, KCNJ11, MPL, KIF18B, AOX1, PPRC1, ADAMTS8, RHOB, WDR18, CYP2S1, C1QTNF9, RARG, LCTL, EIF1B, ATOX1, TINF2, POP4, UMODL1, SFXN4, ZDHHC7, MALAT1, SMURF1,
PRSS35, HRC, TNFSF11, IFITM3, IDUA, MIR205, B9D1, PACS1, TNN, MIR145, TDH, AJUBA, QTRT1, DLX3, JPH2, CASP2, ENC1, APP, MACROD1, QSER1, CRK, LGALS2, FXYD2, UQCR11, NRP2,
BHLHE22, MAD2L1, FAM194C, NPM2, TMEM144, BCAN, UQCRC1, PRODH2, FADS3, FOXS1, ABLIM2, COL6A4P1, DPH3, PEAK1, NF1, S100A11, DRAM1, PDXP, PPFIA3, NRF1, TOR4A, RERG, CHST8, TIA1, AIRE,
PCDHB4, PRICKLE1, BMS1, OR2C1, RHCG, SMIM15, POP5, RHBG, PLD1, CD207, JAGN1, HOXB13, WNT8A, HECTD1, SNTB1, KIF26B, AMACR, IRF2BP1, EML2, PCDHGA12, PEX26, ZBTB34, ATG2B, GIPR, NPFF,
PCDHA12, METAP1D, DCUN1D3, CYB5D1, ASB4, TTC23L, CDADC1, ECHDC3, UBE2S, TUBGCP2, ADGRE5, MAPKAPK2, TRAF5, PCDHB19P, TRPM4, SRSF12, ST6GALNAC4, EPHB3, KAZN, NRG4, MYLK2, DGAT2, NDUFAF4, ST14, MYBPC3,
TEKT1, RELL1, KRT12, MRPS21, HDC, POLD4, STMN1, CORO7, STN1, APOBEC4, TCEA2, BID, HOXC8, FHOD3, KCNN1, SOX1, PSMD7, CCDC182, OSGIN1, IL20RB, FBL, ABTB2, KLHDC9, VPS37B, PRR5,
REXO2, ALDH3B1, CCL1, HBP1, TAFA5, ANXA10, ZFP90, CYP4F2, ORAI1, THSD7A, FAM187B, RPP25L, CLCNKA, RASSF3, BOC, SNORD52, UBE2Q1, KHDRBS3, PFDN1, VIM, SYT4, UGGT2, DPP3, STRA8, DGKE,
LRSAM1, CHCT1, GNAQ, IGSF10, SDHAF1, CISD1, PIGV, SIDT2, MOB3A, HIP1, VDAC3, SLC4A8, SSU72, REN, FNTA, CD164, NDUFS7, BSN, CEBPB, THADA, HOXA9, SEC22C, SPTA1, GRAMD4, HOXA6,
PIWIL4, CD3G, PLEKHA2, ARHGAP35, CCT5, XBP1, NEO1, TTLL10, PLCG1, SCRN1, ALDH7A1, SDHAF2, BKGD, GATD3, PRKAB2, CDIP1, UBE2H, RRP15, GSDMC, LRP2, SERPINB9, NFATC1, TERT, ADAMTS6, RBM4B,
BPGM, MASP2, SLC25A1, CCDC124, NHP2, ATP1A3, DHRS11, MXRA7, AUH, MYCN, MED11, JUNB, NABP1, NMRK2, CNOT10, PTS, IGFBP4, DGKQ, CHRNA1, FAM241B, PEX10, SFTPA1, SLC6A8, S100Z, MATN1,
TRANK1, TRIM56, ABRA, C3orf52, CAPN13, FCHO1, SRGAP3, NFYC, DNAH17, SLC25A44, ACRBP, CEACAM19, DDB1, FERRY3, COIL, RCAN3, ACOT11, SOCS3, ZNF638, POLR3GL, MIR759, ROR2, RAB11FIP1, CFAP97D1, DYNC1H1,
SEMA4C, ANO1, CYP3A7, P3H2, FAM234B, XKR6, F11, ST6GALNAC6, GUCY1A2, CLEC10A, TECTA, APOBEC2, SLC1A4, ANO8, AFG1L, JAM2, HOOK2, RPL19, CALHM5, SLC39A9, MME, SKOR1, SIDT1, ITFG2, ARL6,
SSR3, RFPL4A, NCBP3, GNA11, ARL5C, CRLF3, GTF3C1, SFRP1, SLC35H1, SRRM1, HPD, HSD17B7, TPO, ZNF426, HOXC10, GMFG, IFNL3, PPM1N, MEGF8, NBL1, ZNF639, CREG2, MAP1LC3A, EPHB6, DIO2,
ECD, UTP18, STAT4, OAF, PHYH, TMED10, ERAP1, REX1BD, SLC16A12, PDGFRA, TMEM139, LDHD, FANCE, RNF43, RAB5B, SLC35B1, ENO2, MSL2, SELPLG, TFDP1, TCF19, LY6D, GTSF1L, OCSTAMP, PRKCG,
TMEM63B, FNTB, TSHR, H4C3, IBTK, ACTN2, CIDEC, ARFGAP1, NOTUM, PCDHB7, CYP4F12, PMP22, RUFY4, SAE1, TRADD, SLC6A4, PLA2G4A, ACSL4, NQO1, ADGRB1, PEG10, MC5R, CHIT1, TMEM40, KCNC1,
FMC1, SGCB, TGIF1, ERCC1, LETM2, BMP2, SMARCC2, RPL41
